Phenotype: abnormal cilium assembly
Species: Xenopus laevis
Database: Xenbase phenotype annotations
Description: Abnormal cilium assembly.
Identifier: XPO:0131707

Genes whose perturbation gives this phenotype (14):
- atp4a.L (ATPase H+/K+ transporting subunit alpha L homeolog): morpholino injection PMID:25848696
- atp4a.S (ATPase H+/K+ transporting subunit alpha S homeolog): morpholino injection PMID:25848696
- cfap53.L (cilia and flagella associated protein 53 L homeolog): morpholino injection PMID:26538025
- daam1.L (dishevelled associated activator of morphogenesis 1 L homeolog): morpholino injection PMID:26644512
- daam1.S (dishevelled associated activator of morphogenesis 1 S homeolog): morpholino injection PMID:26644512
- dkk1.L (dickkopf WNT signaling pathway inhibitor 1 L homeolog): mRNA injection PMID:25848696
- dkk1.S (dickkopf WNT signaling pathway inhibitor 1 S homeolog): mRNA injection PMID:25848696
- htt.L (huntingtin L homeolog): morpholino injection PMID:26192473
- htt.S (huntingtin S homeolog): morpholino injection PMID:26192473
- intu.S (inturned planar cell polarity protein S homeolog): morpholino injection PMID:26644512
- nphp4.2.L (nephronophthisis 4, gene 2 L homeolog): morpholino injection PMID:26644512
- prickle3.L (prickle homolog 3 L homeolog): morpholino injection PMID:27062996
- wtip.L (WT1 interacting protein L homeolog): morpholino injection PMID:27062996
- wtip.S (WT1 interacting protein S homeolog): morpholino injection PMID:27062996
